Organism: Mus musculus
Source: Alliance of Genome Resources disease annotations
Evidence codes: IEA electronic annotation; TAS traceable author statement

Associated genes (4):
- Epb41 (erythrocyte membrane protein band 4.1): implicated, TAS (Epb41<tm1Cnby>) PMID:9927493 | marker via orthology, IEA based on EPB41 (Hsa)
- Slc4a1 (solute carrier family 4 (anion exchanger), member 1): marker via orthology, IEA based on SLC4A1 (Hsa)
- Spta1 (spectrin alpha, erythrocytic 1): implicated via orthology, IEA based on SPTA1 (Hsa)
- Sptb (spectrin beta, erythrocytic): implicated via orthology, IEA based on SPTB (Hsa)

Further genes annotated to more specific terms (1):
Ammecr1

Disease: hereditary elliptocytosis
A hematopoietic system disease characterized by oval or elliptical red blood cells, slight or absent hemolysis with little or no anemia; splenomegaly is often present.
Identifier: DOID:2373
Synonyms: congenital elliptocytosis; hereditary elliptocytoses; hereditary ovalocytosis; ovalocytosis
Parent terms: is a congenital hemolytic anemia
Child terms with annotated genes: hereditary pyropoikilocytosis (1); midface hypoplasia, hearing impairment, elliptocytosis, and nephrocalcinosis (1)
